mesoblastic nephroma
Homo sapiens, Harmonizome dataset DISEASES Text-mining Gene-Disease Association Evidence Scores

A kidney cancer that is found in the kidney and is usually found before birth by ultrasound or within the first 3 months of life. (Human Disease Ontology, DOID_4772)

Set type: disease
Association: gene-disease associations from automated text-mining of biomedical literature
Measurement: association by text-mining

Genes (48):
LATS1, ETV6, NTRK3, IGF2, MEOX1, WT1, SSX2B, SMARCB1, TFE3, THBS4, REN, PRCC, GAB2, MCM2, SS18, CTCF, MN1, PTH, FN1, MYCN, MCM7, FLI1, CD177, RPE65, UMOD,
PI3, MAF, CD99, KLF10, PGRMC1, CD9, MB, MECOM, TYRO3, KIT, HPRT1, GRB2, CD24, KRT8, CTNNB1, PCNA, NES, KRT5, RET, SRC, STAT3, THY1, PTHLH
